Phosphatidylinositol 3-kinase-related kinase family
Homo sapiens, HGNC gene groups

Phosphatidylinositol-3 kinase-related kinases (PIKKs) comprise a family of Ser/Thr protein kinases that respond to various stresses, including DNA damage, blocks in DNA replication, availability of nutrients and errors in mRNA splicing. PIKKs are characterized by the presence of a conserved kinase domain (KD), whose activity is regulated by two C-terminal regions, referred to as PIKK-regulatory domain (PRD) and FRAP-ATM-TRRAP-C-terminal (FATC), respectively. It should be noted that TRRAP, unlike the other PIKKs, does not possess kinase activity, because the amino acids required for such activity are absent in its kinase-like domain. Nevertheless, TRRAP has high sequence similarity with the other PIKKs and is considered as a true member of this family. References: PMID:19779456.

Identifier: HGNC group 3631

Members (6):
ATM, MTOR, PRKDC, SMG1, ATR, TRRAP
